Gene set: mmu-miR-1900
Species: Mus musculus
Database: Enrichr library TargetScan microRNA 2017
Set type: predicted targets of a microRNA
Resource: http://www.targetscan.org/

Genes (444):
Nnat, Pom121, Furin, C2ORF74, Tmem233, Hemk1, Szrd1, Mafg, Gan, Pgpep1, Arhgap39, Zmat3, Gpc1, Mknk2, Bod1, Cep63, Bean1, Myh9, Cyth4, Nlgn2, Ino80d, Zbtb39, Abr, Crtc3, Zcchc14,
Lrrc20, Dag1, Foxk1, Slc30a7, Parva, Zic1, Gja1, Itga3, Lamp3, Itsn2, Dagla, Arrdc1, Lysmd1, Foxn3, Znrf1, Ypel1, Akain1, Cep135, Ncoa5, Lratd2, Tmem43, Ypel2, Hmx1, Fam53b, Ppp2r5b,
Dtl, Ninj1, Zfp143, Tsga13, Efna5, Tmem132c, Mesp1, Ptk7, Piezo2, Slc16a10, Aff1, Shank3, Fgfr1, Csnk1g2, Zfp516, Ncoa3, Fbxo41, Tmie, Sh2d3c, Kcns1, Pctp, Sema4d, Dusp15, St8sia1, Niban2,
Ino80, Dock5, Dok4, Sipa1l3, Fxyd3, Naif1, Epg5, Fbxw7, Tceanc2, Max, Reep1, Klhl21, Zkscan1, Phox2a, Mpzl1, Exoc6, Rims3, Rell1, Lpcat1, Agfg2, Csrnp2, Kcnk5, Zswim5, Zfp503, Adamts2,
Stat5a, Tradd, Ier3, Ano4, Dot1l, Hoxd9, Prr13, Islr2, Cacnb3, Myo10, Snx11, Cdh24, HLA-DRA, Klhl25, Usp31, Dnaja3, Tmem259, Zbtb33, Rmdn1, Igsf3, Fgf8, Xylt2, Tnni1, Eng, Arrb2,
Uhmk1, Mms22l, Git2, Plekhm2, Hgsnat, Rnf122, Rgs9bp, Pigo, Glyr1, Rnf222, 4933427D14Rik, Glyctk, Astn2, E2f3, Adra1a, C7, Nfyc, Slc25a44, Doc2a, Rpl31, Grp, Grk3, LINC00598, Pkm, Magi2,
Upf1, Prkd3, Bicd2, Tacc1, Etv4, Bcl11b, Ier5l, Gigyf2, Lgals3, Ubac2, Apba1, Ank1, Ccdc85c, Plbd2, Kcnc1, Ctbp1, Tssk6, Synpo2, Med28, Tent5b, Ifngr2, Ilf2, Tlx3, Ddx23, Otof,
Dbh, Gjd3, Txnrd3, Vash2, Hsdl1, Zeb1, Rab6b, Cadm4, Man2a2, Cep164, Ppat, Map2k4, Wdtc1, Picalm, C19ORF60, Cers1, Sncb, Slc38a12, Ubl3, Zmynd11, Phlda1, Tbp, Slc22a23, Igdcc4, Taar5,
Arhgap23, Gfod1, Samd4b, Dnajc3, Baalc, Rab3d, Sorbs1, Gnai2, Als2, Lgals12, Natd1, Iqsec1, Fbxo28, Slc12a5, Tmem163, Clptm1l, Extl3, Ubxn2b, Fktn, Trim67, Cbx6, Kbtbd12, Cx3cl1, Cdc42se2, Cd151,
Chd6, Sec22c, C19ORF12, Mrpl30, Septin11, Fam3d, POM121C, Rtkn, Icam2, Vamp4, Celf2, Ccm2l, Cabp7, Colq, Hes7, Syngr1, Rubcn, Dcun1d4, Arhgef17, Pknox1, Sftpb, Scrt1, Srek1ip1, Arhgef2, Gcn1,
Traf7, Nyap1, Lrrc58, Esrrg, Mark2, Jag2, Azin2, Sim2, Cx3cr1, Mpped2, Hcn2, St6galnac2, C8ORF82, C10ORF91, Ccn4, ZNF282, C1ORF21, Tmem87b, Rtf1, Ccnk, Igf2bp2, Mfhas1, Zbtb32, Cdx2, Pcbp4,
Sult4a1, Ubiad1, Tfeb, Napepld, Sppl3, Glrx, Gatad2a, N4bp2, Ccser2, Marchf3, Zbtb41, Dusp8, Chst8, Osbp2, Cxcr5, Susd6, Casz1, Ndrg1, Hoxb5, Fhl2, Rela, Stau1, Eif4ebp2, Actn1, Fzd8,
Tbc1d5, Sp6, Myo3b, CCL16, Nalf2, Fam219b, Inpp5b, Rnf144b, Ccdc71l, Capn15, Tbx3, Csrnp3, Rhpn1, Prcd, Evi5, Ulk1, Smim3, Rnf220, Mlxip, Wdr20, Tent4a, Vrk3, Ccnd2, Kcnk2, Olfml2b,
Commd3, Mical3, Osr1, Wipi2, Reck, Mcoln1, Vstm2l, Ttll11, Mfng, Rassf8, Nav2, Slc7a14, Eif4g1, Ubn2, Adgra1, Nxph3, Ap1ar, Cyth1, Lzts1, Syngap1, Mocs1, Mafb, Rgmb, Wnt3, Mlc1,
Brsk1, Gadd45g, Slc29a3, Sort1, Tmem42, Acaa1a, Ccar2, Bcl10, Nsg2, Gpr12, Antxr2, Clptm1, Usp54, Kcnk10, Awat1, Serp2, Dmtn, Tcf3, Mef2a, Mlh3, Mturn, Zic4, Sh3d19, Slx4, C10ORF55,
Pakap, Lrp1, Ackr3, F2rl1, Elovl2, Keap1, Wdr82, Dcakd, Tll2, Cntn2, Plekha6, Hand1, Gtf3a, Tnrc6c, Igf2, Lasp1, Depdc1b, Slc36a2, Myo1h, Calu, Slc16a6, Ppp1r13l, Cdx1, Bcl7a, Cbln1,
Rere, Xpr1, Pde11a, Atrnl1, Ide, Asic4, Tsc22d1, Dtx1, Pgap3, Dlgap1, Sh2d5, Pawr, Dusp3, Nanos1, Tfap2b, Smad4, Ncor2, Hunk, Shisa7, Brpf3, Nfe2l1, Tceal6, Prkrip1, Grin2a, Slc49a4,
Lyrm9, Usp6nl, Pde7b, Zfp507, Cidea, Dnajb3, Htatip2, Atp2c2, Galnt10, Fhip2b, Mitf, Abcc4, KIAA0040, Dynll2, Rnf4, Sox2, Klhl28, Col24a1, Unc119b
